mitochondrial unfolded protein response (GO:0034514)
Mus musculus, miEAA, GO Annotations indirect mature

microRNAs (1):
- mmu-miR-1a-3p
